Phenotype: abolished protein localization to lateral cortical node, with protein mislocalized to nucleus
Species: Schizosaccharomyces pombe
Database: PomBase single-locus phenotype annotations
Description: A cell phenotype observed in the vegetative growth phase of the life cycle in which the localization of a protein to Skb1-containing lateral cortical nodes is abolished, and the protein is present in the nucleus instead.
Identifier: FYPO:0003716
Synonyms: abolished protein localisation to lateral cortical node, with protein mislocalised to nucleus; abolished protein localization to lateral cortical node, with protein mislocalized to nucleus, during vegetative growth; protein localization to lateral cortical node abolished, with protein mislocalized to nucleus
Parent terms: is a protein mislocalized to nucleus during vegetative growth; is a abolished protein localization to lateral cortical node

Genes whose perturbation gives this phenotype (2):
- cdr2 (serine/threonine protein kinase Cdr2): cdr2-deltahlx2 (unknown, Not assayed or wild type, microscopy) PMID:24982431; cdr2-deltahlx1 (unknown, Not assayed or wild type, microscopy) PMID:24982431; cdr2-deltahlx3 (unknown, Not assayed or wild type, microscopy) PMID:24982431; 2 more
- slf1 (protein Slf1): slf1deltaC (partial_amino_acid_deletion, Not assayed or wild type, microscopy) PMID:25009287
